rRNA modification
Mus musculus, Gene Ontology annotations

The covalent alteration of one or more nucleotides within an rRNA molecule to produce an rRNA molecule with a sequence that differs from that coded genetically.

Identifier: GO:0000154
Parent terms: is a rRNA processing; is a RNA modification
Child terms with annotated genes: rRNA pseudouridine synthesis (10); rRNA methylation (21); rRNA acetylation (1)
Aspect: biological process
Evidence codes: IBA biological aspect of ancestor; IEA electronic annotation

Genes annotated directly (1):
- Mrm1 (mitochondrial rRNA methyltransferase 1): involved in, IBA

Genes annotated directly: involved in, IEA (4):
- Dimt1 (DIM1 rRNA methyltransferase and ribosome maturation factor)
- Nat10 (N-acetyltransferase 10)
- Tfb1m (transcription factor B1, mitochondrial)
- Tfb2m (transcription factor B2, mitochondrial)

Further genes annotated to more specific terms (27):
Bud23, Dkc1, Emg1, Fbl, Fbll1, Fdxacb1, Ftsj3, Gar1, Mettl15, Mettl5, Mrm2, Mrm3, Naf1, Nhp2, Nop10, Nop2, Nsun4, Nsun5, Nsun6, Rpusd1, Rpusd2, Rpusd3, Rpusd4, Spout1, Trmt112,
Tsr3, Zcchc4
